Organism: Homo sapiens
Source: ChEA3 tissue library, ovary
Content: genes co-expressed with the factor in samples of this tissue

Co-expressed genes (300):
ZNF260, ZNF420, ZNF569, ZNF573, ZC3H14, ZNF529, ZNF829, CCT6B, RNF13, ZNF585A, CHP2, METTL25, SENP7, LRRC7, COMMD2, ZNF735, ZNF728, CTD-2285G11.1, ZNF493, ZMYM6, GPALPP1, ARMC8, NUP42, AC007326.1, CBLL1,
ZNF93, DAOA, IFT74, PLSCR1, STAU2, SPEF2, TTC17, CPSF2, ZNF257, FRS2, TOX, ZNF209P, RP11-432M8.5, CRNKL1, PPIAL4G, NEK11, HIBCH, CARF, NAALADL2, C1orf185, KRT4, AK9, EXD1, CDKL3, ATF6,
ZNG1A, EMBP1, ZNF148, RGS9, LPAL2, ZNF723, SLC25A40, TMEM67, NSMCE2, ZNF468, CTC-457E21.5, KANSL1L, RGS6, PAPOLG, C8orf34, CTC-457E21.4, ADGRF5P1, ZNF461, THNSL1, SNTG2, NUDT9, TAX1BP1, ARID2, MOSPD2, ZNF607,
ZNF100, RP11-10F11.2, MAMDC2, ZNF701, UNC80, ZFP3, DHX57, NCK1, GORAB, VPS8, CCDC66, CENPC, FAM133B, SLX4IP, TAF2, NOL8, KNOP1P5, KCNMB2, RP11-226E21.4, ENPP4, CADM2, THADA, LYPD6, CCDC144A, VN1R93P,
DAAM1, COPB2, THRB, STK33, DZIP3, STRBP, C12orf56, COG2, USP28, MIER3, ZNF679, SCAI, GRM7, GUSBP1, TENT5D, ZNF239, AC018865.11, CCDC39, MTCYBP20, STPG2, BTF3L4, DNM3, MYNN, RBM7, CATSPERT,
SCEL, LVRN, RNF212B, DEUP1, VPS50, SLC35A5, TDRD7, CEP97, HIVEP1, HHLA2, CTAGE12P, RPL7P46, KLHL28, EPB41L4A, PIGC, LRRC1, FRA10AC1, ZNF107, ZNF430, PEX2, TTC8, TIAL1, SYCP2, C14orf39, BLOC1S6,
FCRL4, CRTAM, MYEF2, OMA1, PAN3, PPP1R36, MTND5P3, ZNF816, RP11-166N6.3, RP11-440D17.5, C11orf65, RP11-10F11.3, VN1R87P, ZNF501, ELF2, DCDC2C, IRAG2, PCNP, OR7A5, RTKN2, MDH1B, ANKRD36BP2, SLAMF6, OPHN1, CEP70,
GGPS1, INPP5B, SKP2, RP11-15B24.5, FCHO2, TTC39C, CLEC2A, SLCO5A1, SLC39A12, TCAF2, VCF2, CLCN3P1, ZNF382, RPL23AP82, ATP10B, ATG2B, FAM153A, SGO1P1, ZNF570, USP45, TPTE2P6, RICTOR, NSUN4, ERVW-1, ZNF729,
CDKL5, ZNF479, FSIP2, OFD1P17, RP11-536C10.13, CNOT6L, CNTN5, SPAG17, SOX6, FRK, ZAR1L, OR11H13P, PHF20L1, EQTN, RP11-744H18.1, GABRG3, SGK3, C22orf42, TEC, ZNG1C, CFAP92, KRABD5, PGM5P2, LCLAT1, CFAP69,
ZNF492, FAM228B, RP3-369A17.2, CCN6, ACTR3BP2, CHRNB3, ATAD2B, TAS2R1, SYPL1, FASTKD1, PRELID3B, ANKRD30B, HBP1, TADA1, KIAA0040, POTEJ, MINDY2, EIF2AK2, DNAH3, GABRG2, C17orf75, TRPM6, TTC6, CTD-2127O16.2, PLSCR4,
DNAH14, COG5, CDC14A, ICE2, PFN2, ENAM, HMG20A, CCDC171, GABPB1, ZNF649, OR12D3, GAD2, CEACAM8, PTPN2, ZNF727, ZNF253, TBC1D8B, ZNF542P, KPNA7, RP11-726G1.1, AC138645.1, BANK1, WDR12, DNM1P31, ZNF66,
CREB1, MRPL3, CXADR, EYS, TXNL1, CTXN2, SAMD13, ZNF184, TAF1A, LARP1B, CUBN, HOOK1, RP11-586K12.13, MRPS22, FRMD4B, ODAM, RP11-702C7.2, CCDC150, PMS1, TRMT13, KIF27, ADGRF2P, STAG2, ARAP2, GDAP2

Transcription factor: ZNF571 (zinc finger protein 571)
